Chronic active hepatitis
Homo sapiens, Enrichr library DisGeNET

Set type: genes associated with a disease
Resource: https://www.disgenet.org

Genes (86):
ACACA, ACTA2, AIRE, ALMS1, AMH, AR, ARTN, ATOX1, ATP6AP1, ATP7A, BMS1, C4B, CASP3, CAT, CCS, CFC1, CHST3, COMMD1, COX17, CP, CXCR1, CXCR5, CYP11A1, CYP11B1, CYP17A1,
CYP21A1P, CYP21A2, CYP2B6, CYP2D6, DLAT, EIF2AK2, ERBB2, ESR1, FHIT, GNMT, GPI, GPT, GPX1, HFE, HGF, HLA-A, HLA-B, HSD11B2, HSD17B3, HSD17B6, HSD3B2, HSPB3, IFNA2, IFNB1, IFNG,
IGF2, IL18, IL1B, IL1RN, KLRC1, KRAS, KRT19, KRT7, LEP, MDM2, MET, MKI67, MT1A, NOTCH3, NR3C1, PCNA, PKLR, POMC, POR, RIT2, RNU1-4, SERPINA1, SERPINA3, SERPINA7, SMAD2,
SOD1, STAR, STAT1, STAT3, TGFB1, TNXA, TNXB, TP53, TXNRD1, UROD, XPO1
